# HP_TONIC_SEIZURE

Organism: Homo sapiens
Source: MSigDB 2026.2.Hs, Human Phenotype Ontology

Tonic seizure. A tonic seizure is a type of motor seizure characterized by unilateral or bilateral limb stiffening or elevation, often with neck stiffening. [PMID:11580774]

Members (163):
ADGRV1, ADNP, AKT3, ALG13, ARFGEF1, ARHGEF9, ARID2, ARX, ATP1A3, ATP6V0A1, ATP6V0C, ATP6V1A, BAIAP2, BORCS8, CACNA1A, CACNA1B, CACNA1C, CACNA1E, CACNB4, CASK, CDKL5, CENPE, CEP85L, CHASERR, CHD2,
CLCN3, CLCN4, CNKSR2, CNTNAP2, COG2, COG3, COQ8A, CPLX1, CTCF, CUL3, CUX2, D2HGDH, DENND5A, DMXL2, DNM1, DOCK7, DPM1, EEF1A2, ELFN1, EN1, FBXO28, FGF12, FZR1, GABBR2, GABRA1,
GABRA3, GABRA5, GABRB3, GABRG2, GLUL, GNAO1, GNB1, GRIA2, GRIA3, GRIK2, GRIN1, GRIN2A, GRM7, GTF3C3, HCN2, HID1, HIVEP2, HNRNPU, INPP4A, KARS1, KCNA1, KCNC2, KCNH5, KCNQ2, KCNQ3,
KCNQ5, KCNT1, KCNT2, KDM5C, KLHL20, LGI1, LNPK, LONP1, MAPK10, MAST3, MCCC1, MDGA2, MDH2, MECP2, MTHFS, MTOR, NACC1, NAPB, NECAP1, NEUROD2, NEXMIF, NGLY1, NHLRC1, NSF, OTUD7A,
PACS2, PAFAH1B1, PCDH12, PCDH19, PHACTR1, PI4K2A, PIGA, PIGP, PIGQ, PIGT, PIGW, PIK3CA, PLCB1, PLPBP, PNKP, POMK, PPFIBP1, PPP3CA, PRRT2, PSAP, PTPN23, PURA, RHOBTB2, RNU2-2, RPL10,
RUSC2, SATB1, SCN1A, SCN1B, SCN2A, SCN8A, SCN9A, SIK1, SLC1A2, SLC25A12, SLC25A22, SLC32A1, SLC38A3, SLC6A19, SPOUT1, SQOR, ST3GAL3, STX1B, STXBP1, SV2A, SYNJ1, SZT2, TANGO2, TBCD, TBL1XR1,
TMEM147, TMEM63B, TRIM8, TSEN2, TUBA1A, UBR5, UFSP2, UGGT1, UNC13A, VPS50, VPS53, WDR45B, WWOX

Exact source: HP:0032792
